FOXN3 (forkhead box N3)
Homo sapiens, ChEA3 tissue library, lymphatic

Content: genes co-expressed with the factor in samples of this tissue

Co-expressed genes (300):
SUZ12P1, HEATR4, ZNF154, CEP164P1, ENPP7P4, PPP2R2D, RIOX1, RP11-274B21.13, RP11-69A21.2, RP11-192I24.1, KIZ, PARGP1, LRRC77P, PGAM2, RP1-302G2.5, AC007228.8, RP11-508N22.9, BCORP1, RP11-119D9.4, ANOS2P, ERICH6, SPTLC1P1, CCDC179, ZNF718, RP11-206L10.8,
ZNF512, FUT4, AC131097.4, ANTXRL, DCP1A, MYOM3, RP11-128B16.5, RP11-885B4.2, PRIM2, SLC71A3P, RNASE11, NBPF1, AC092835.2, LIAT1, DEFB109B, FAM238A, RP11-303G3.6, RP11-643G16.4, CCL27, ENPP7P1, EIF4ENIF1, WEE2, PGBD4P3, RPL7P42, TRIM17,
SPDYE18, ARMH4, RP1-172N19.1, CREB1, RP3-370M22.8, CTD-2313N18.7, IDSP1, CTD-2547E10.6, BMS1P2, RP4-533D7.3, RP11-141C7.5, MRPS31P5, HCG22, MIPEPP3, TDH, SSUH2, RFX4, WASHC2FP, UBE2Q2P11, ZNF969P, CDIPTOSP, FIGNL2, BMS1P3, RP11-123K3.4, OFD1P6Y,
MS4A15, RP11-204M4.2, RP11-986G18.3, AP000304.12, HMGB3P20, TTC36, TRIM26BP, FGF11, ZNF518A, CASP8AP2, CTB-161M19.2, SFTA3, MRPS31P4, TRGV2, AC090958.5, RP11-645C24.4, JRK, RP3-465N24.5, STARD5, ADAM6, AC130709.1, RP11-15H20.8, ZNF337, CSNK1G1, FER1L5,
SVIL2P, AL450992.6, ZNF550, H1-12P, PDXDC2P, ANKRD62P1, RP11-402G3.5, NBPF5P, STPG4, RP11-15B24.3, RP11-73B2.6, RP11-346J10.2, LGALS17A, NFATC3, RP11-475I24.9, TRDJ2, KIF27, AC005779.2, FAM236A, RP11-248C1.3, TSSK1B, CFAP99, PFN1P4, TEX21P, RPL23AP53,
BMS1P7, CD99P1, MYH7, HSFY2, RP1-283E3.4, CHFR, GS1-259H13.13, RP11-551L14.8, RP5-1065J22.4, H2BC1, RP11-106M3.2, ANTXRLP1, RP11-141C7.2, SRP54-AS1, VPS11, ACSM5P1, TRPC5OS, RP11-466F5.6, ZC3H10, WASHC2EP, TRGV1, RP11-451G4.2, AC006116.20, RP11-252A24.2, ENPP7P14,
RP11-343C2.9, RP13-726E6.2, AC243587.1, HMGN2P5, PAGE2B, CERS6, ZNF839, BBOF1, ALG1L2, SUGT1P3, TPTE, ERCC4, RP11-392E22.5, OR7E126P, ZC3H12B, ZFP90, RP11-6B6.3, RP4-614O4.11, FDPSP7, NKAPP1, TG, R3HDM2, RP11-84A14.6, RP11-795F19.5, SMIM2,
AC009120.3, SUGT1P1, RP5-937E21.8, ANKRD18CP, SHISA6, RP11-111F5.5, BPI, AC007875.2, RP11-100G15.12, RP11-343C2.7, AGAP13P, ZNF19, TRPM5, UBE2Q2P1, ZC3H6, TUBA3E, OR7E47P, TPTE2P2, BMS1P4, SPINK7, LINC00680, PARP4P3, UBE2Q2P2, RP11-301M17.1, KIF28P,
LA16C-306E5.2, CSPG4P11, DET1, RPSAP41, POLR1HASP, GLUD1P6, DEFB109D, TRAV8-3, ENPP7P2, SMURF2P1, MED28P7, ZRANB1, PPP1R2B, GAPDHS, RP11-505K9.4, CXorf51B, NKX2-1, C20orf204, ZNF345, RP11-382B18.5, PARG, RP11-574E24.3, CATSPERZ, RP3-511B24.5, GNRHR,
TUBA3C, AC008132.13, TSGA10IP, AC096579.13, RP11-402G3.3, PDZK1P1, RP11-495P10.10, HAUS5, MRPL35P3, CH17-478G19.2, THTPA, TRGV3, TRBV27, TMEM265, ANKRD20A5P, PFN1P8, SPDYE15, CST13P, ZBTB45P1, PTP4A1P6, CCDC150P1, ADAM7, MAZ, RP11-613H2.1, AC068279.3,
LY6L, OBI1, RP11-322N21.2, RPL29P23, SPEM1, FAM238B, HCG27, SPNS1, CHMP4A, ATE1OSP, AP002884.2, BAHD1, DNAAF4, PDPK1, DNAJB13, IFT38, RP11-96C23.11, NR2E3, HCG9P5, RP11-100G15.10, CTD-2666L21.1, OR52V1P, STRIP1, RP11-262H14.11, GFOD3P,
C16orf82, RP11-6L6.2, PPP1R2, RP11-403F21.4, FAM86FP, CTD-2104P17.1, RP13-33H18.1, PAIP2, SERGEF, ZFTA, RP11-294C11.3, PRPF18, OR2A4, CT62, HMGN2P28, RP11-27I1.4, ZNF383, KRTAP5-11, GPR79P, RNY4P13, CAPN3, HLA-L, ADPRHL1, GS1-600G8.4, RP11-690I21.3
